microRNA set: AUCGUAC
Species: Rattus norvegicus
Database: miEAA, miRBase Seed family mature

microRNAs (1):
rno-miR-487b-3p
